leukopenia
Mus musculus, Rat Genome Database disease ontology annotations

A leukocyte disorder that is characterized by a decrease in the number of white blood cells (leukocytes) found in the blood, which places individuals at increased risk of infection.

Identifier: DOID:615
Synonyms: leucopenia; leukocytopenia; leukocytopenias; leukopenias
Parent terms: is a leukocyte disease
Child terms with annotated genes: reticular dysgenesis (1); agranulocytosis (94); lymphopenia (38); Drug-Induced Leukopenia (26)
Evidence codes: IAGP association of genotype and phenotype; IMP mutant phenotype; ISO sequence orthology

Genes annotated directly (15):
- Thoc5 (THO complex 5): IMP PMID:20051105
- Gstm1 (glutathione S-transferase, mu 1): susceptibility, ISO PMID:19555437
- Sash3 (SAM and SH3 domain containing 3): ISO from ClinVar PMID:25741868
- Plat (plasminogen activator, tissue): ISO PMID:7646991
- Il3 (interleukin 3): ISO from CTD PMID:8202718
- Mthfr (methylenetetrahydrofolate reductase): ISO from CTD PMID:19648163
- Tpmt (thiopurine methyltransferase): ISO PMID:16044099; ISO from CTD PMID:18662289; ISO PMID:20308917; 1 more
- Nudt15 (nudix hydrolase 15): IAGP from MouseDO
- Nat2 (N-acetyltransferase 2 (arylamine N-acetyltransferase)): ISO from CTD PMID:12795783
- Cxcr4 (C-X-C motif chemokine receptor 4): treatment, ISO PMID:21890643
- Gstt1 (glutathione S-transferase, theta 1): susceptibility, ISO PMID:19555437
- Csf3 (colony stimulating factor 3 (granulocyte)): ISO from CTD PMID:16076697
- Il2 (interleukin 2): ISO from CTD PMID:7678812
- Ifna2 (interferon alpha 2): ISO from CTD PMID:10520005
- Aspg (asparaginase): ISO from CTD PMID:2187653

Shown not to apply (1):
- Tpmt : no association, ISO PMID:20308917

Further genes annotated to more specific terms (116):
Hc, Lbr, Tert, Cxcr2, Aars2, Tcirg1, Sod2, Gata6, Tek, Atg7, Cic, Magt1, Tpp2, Cyp3a13, Ednrb, Clpb, Il7, Gimap5, Mbl2, Cd28, Dpyd, Itpa, Rag1, Hivep2, Il1a,
Arv1, Sec61a1, Il2ra, Srpra, Slc34a1, Tonsl, Ercc2, Was, Mki67, Ada, Ccl2, Themis, Phip, Csf3r, Pip4k2b, Pik3ca, Ugt1a1, Srp68, Elane, Diaph1, Vps13b, Rnf128, Ptafr, Mdm2, Slco1b2,
G6pc3, Ercc6, C5ar1, Hoxd13, Cbl, Gata1, Hyou1, Csf2, Trp53, Rps14, Rbsn, Vps45, H2-Ab1, Ercc1, Itgam, Fcgr4, Ccl28, Srp54a, Tnfrsf10b, Mysm1, Cyp2c29, Gstp1, Cpt2, Abcb1a, Tnf,
Atg5, Csf1r, Pold1, Gfi1, Ap3b1, Foxn1, Jagn1, Foxp3, Stat5b, Dbr1, Hax1, Xrcc4, Wipf1, Wdr1, Wrn, Il1rn, Stat3, Fcho1, Dock8, Ak2, Slc35a2, Mapk8ip3, Ace, Dkc1, Washc4,
Smarcd2, F10, Nup98, Unc119, Nfkb1, Il1b, Fcgr3, Usb1, Vma22, Fcgr2b, Crp, Nqo2, Abcc2, Vav1, Stat2, Rhog
